negative regulation of epidermal growth factor-activated receptor activity (GO:0007175)
Homo sapiens, miEAA, GO Annotations indirect mature

microRNAs (303):
hsa-let-7a-5p, hsa-let-7c-5p, hsa-miR-1-3p, hsa-miR-103a-3p, hsa-miR-105-5p, hsa-miR-106a-5p, hsa-miR-106b-5p, hsa-miR-107, hsa-miR-1185-5p, hsa-miR-1224-3p, hsa-miR-1233-5p, hsa-miR-1237-3p, hsa-miR-124-3p, hsa-miR-1252-3p, hsa-miR-125b-2-3p, hsa-miR-1262, hsa-miR-1273h-5p, hsa-miR-1304-5p, hsa-miR-1306-5p, hsa-miR-130a-3p, hsa-miR-130b-3p, hsa-miR-140-3p, hsa-miR-142-3p, hsa-miR-148a-3p, hsa-miR-148b-3p,
hsa-miR-149-3p, hsa-miR-150-5p, hsa-miR-151a-5p, hsa-miR-151b, hsa-miR-152-3p, hsa-miR-155-5p, hsa-miR-15a-5p, hsa-miR-15b-5p, hsa-miR-16-5p, hsa-miR-17-5p, hsa-miR-181a-5p, hsa-miR-181b-5p, hsa-miR-181c-5p, hsa-miR-181d-5p, hsa-miR-1827, hsa-miR-186-3p, hsa-miR-186-5p, hsa-miR-188-3p, hsa-miR-18a-5p, hsa-miR-190a-3p, hsa-miR-1914-3p, hsa-miR-192-5p, hsa-miR-193b-3p, hsa-miR-193b-5p, hsa-miR-194-3p,
hsa-miR-195-5p, hsa-miR-1972, hsa-miR-19b-3p, hsa-miR-200b-3p, hsa-miR-200c-3p, hsa-miR-203b-3p, hsa-miR-208a-5p, hsa-miR-208b-5p, hsa-miR-20a-5p, hsa-miR-20b-3p, hsa-miR-20b-5p, hsa-miR-21-5p, hsa-miR-2115-5p, hsa-miR-212-5p, hsa-miR-214-3p, hsa-miR-216a-5p, hsa-miR-218-5p, hsa-miR-222-5p, hsa-miR-2355-5p, hsa-miR-24-3p, hsa-miR-26b-5p, hsa-miR-301a-3p, hsa-miR-301b-3p, hsa-miR-302a-3p, hsa-miR-302b-3p,
hsa-miR-302c-3p, hsa-miR-302d-3p, hsa-miR-302e, hsa-miR-30a-3p, hsa-miR-30a-5p, hsa-miR-30b-3p, hsa-miR-30d-3p, hsa-miR-30e-3p, hsa-miR-3137, hsa-miR-3140-5p, hsa-miR-3144-5p, hsa-miR-3150b-3p, hsa-miR-3165, hsa-miR-3170, hsa-miR-3189-3p, hsa-miR-3191-3p, hsa-miR-323a-3p, hsa-miR-331-3p, hsa-miR-331-5p, hsa-miR-335-5p, hsa-miR-338-3p, hsa-miR-33a-5p, hsa-miR-33b-5p, hsa-miR-34a-5p, hsa-miR-34b-3p,
hsa-miR-3619-5p, hsa-miR-362-5p, hsa-miR-3622b-5p, hsa-miR-363-5p, hsa-miR-3655, hsa-miR-3657, hsa-miR-3661, hsa-miR-3664-3p, hsa-miR-3666, hsa-miR-3667-3p, hsa-miR-3672, hsa-miR-3679-3p, hsa-miR-3679-5p, hsa-miR-3686, hsa-miR-3689a-3p, hsa-miR-3689b-3p, hsa-miR-3689c, hsa-miR-372-3p, hsa-miR-372-5p, hsa-miR-373-3p, hsa-miR-374b-3p, hsa-miR-378a-3p, hsa-miR-379-3p, hsa-miR-380-3p, hsa-miR-3914,
hsa-miR-3922-5p, hsa-miR-3934-5p, hsa-miR-3942-3p, hsa-miR-3977, hsa-miR-411-3p, hsa-miR-423-5p, hsa-miR-424-5p, hsa-miR-4253, hsa-miR-4255, hsa-miR-4257, hsa-miR-4274, hsa-miR-4287, hsa-miR-429, hsa-miR-4295, hsa-miR-4427, hsa-miR-4433a-3p, hsa-miR-4435, hsa-miR-4457, hsa-miR-4468, hsa-miR-4474-3p, hsa-miR-448, hsa-miR-4495, hsa-miR-4496, hsa-miR-4499, hsa-miR-4504,
hsa-miR-4519, hsa-miR-4524a-3p, hsa-miR-4524a-5p, hsa-miR-4524b-3p, hsa-miR-4524b-5p, hsa-miR-4530, hsa-miR-4534, hsa-miR-454-3p, hsa-miR-4635, hsa-miR-4649-3p, hsa-miR-4652-5p, hsa-miR-4659a-3p, hsa-miR-4659b-3p, hsa-miR-466, hsa-miR-4669, hsa-miR-4676-5p, hsa-miR-4678, hsa-miR-4685-3p, hsa-miR-4693-3p, hsa-miR-4696, hsa-miR-4701-3p, hsa-miR-4717-5p, hsa-miR-4722-5p, hsa-miR-4724-5p, hsa-miR-4728-5p,
hsa-miR-4731-3p, hsa-miR-4731-5p, hsa-miR-4753-5p, hsa-miR-4762-5p, hsa-miR-4768-3p, hsa-miR-4768-5p, hsa-miR-4778-3p, hsa-miR-4778-5p, hsa-miR-4779, hsa-miR-4784, hsa-miR-4793-3p, hsa-miR-4793-5p, hsa-miR-4797-5p, hsa-miR-4801, hsa-miR-493-5p, hsa-miR-497-5p, hsa-miR-500b-5p, hsa-miR-5011-5p, hsa-miR-503-5p, hsa-miR-505-3p, hsa-miR-511-3p, hsa-miR-512-3p, hsa-miR-516a-3p, hsa-miR-516b-3p, hsa-miR-5192,
hsa-miR-5194, hsa-miR-5197-3p, hsa-miR-519a-3p, hsa-miR-519b-3p, hsa-miR-519c-3p, hsa-miR-519d-3p, hsa-miR-520a-3p, hsa-miR-520b-3p, hsa-miR-520c-3p, hsa-miR-520d-3p, hsa-miR-520e-3p, hsa-miR-526b-3p, hsa-miR-542-3p, hsa-miR-543, hsa-miR-548az-5p, hsa-miR-548e-5p, hsa-miR-548t-5p, hsa-miR-552-3p, hsa-miR-5585-3p, hsa-miR-5586-3p, hsa-miR-5586-5p, hsa-miR-5589-5p, hsa-miR-5689, hsa-miR-575, hsa-miR-578,
hsa-miR-586, hsa-miR-6083, hsa-miR-615-3p, hsa-miR-631, hsa-miR-634, hsa-miR-646, hsa-miR-651-3p, hsa-miR-661, hsa-miR-663b, hsa-miR-6734-3p, hsa-miR-6736-5p, hsa-miR-6738-5p, hsa-miR-6742-3p, hsa-miR-6746-5p, hsa-miR-675-3p, hsa-miR-6758-5p, hsa-miR-6765-5p, hsa-miR-6776-5p, hsa-miR-6778-3p, hsa-miR-6778-5p, hsa-miR-6779-5p, hsa-miR-6780a-5p, hsa-miR-6780b-3p, hsa-miR-6782-5p, hsa-miR-6785-5p,
hsa-miR-6799-5p, hsa-miR-6802-5p, hsa-miR-6808-5p, hsa-miR-6810-5p, hsa-miR-6815-5p, hsa-miR-6817-3p, hsa-miR-6833-3p, hsa-miR-6838-5p, hsa-miR-6840-3p, hsa-miR-6846-3p, hsa-miR-6847-5p, hsa-miR-6855-5p, hsa-miR-6856-5p, hsa-miR-6857-3p, hsa-miR-6859-3p, hsa-miR-6862-5p, hsa-miR-6864-3p, hsa-miR-6865-5p, hsa-miR-6873-3p, hsa-miR-6875-3p, hsa-miR-6880-5p, hsa-miR-6883-5p, hsa-miR-6885-3p, hsa-miR-6886-3p, hsa-miR-6893-5p,
hsa-miR-6894-5p, hsa-miR-7106-5p, hsa-miR-7108-5p, hsa-miR-7110-3p, hsa-miR-7151-3p, hsa-miR-7154-3p, hsa-miR-7155-5p, hsa-miR-7158-5p, hsa-miR-7162-5p, hsa-miR-761, hsa-miR-765, hsa-miR-766-5p, hsa-miR-767-3p, hsa-miR-7705, hsa-miR-7847-3p, hsa-miR-7853-5p, hsa-miR-7973, hsa-miR-8071, hsa-miR-8485, hsa-miR-873-3p, hsa-miR-891b, hsa-miR-9-5p, hsa-miR-92a-3p, hsa-miR-93-5p, hsa-miR-938,
hsa-miR-940, hsa-miR-942-5p, hsa-miR-98-5p
